3-demethylubiquinol 3-O-methyltransferase activity
Drosophila melanogaster, Gene Ontology annotations

Catalysis of the reaction: a 3-demethylubiquinol + S-adenosyl-L-methionine = a ubiquinol + S-adenosyl-L-homocysteine + H+.

Identifier: GO:0061542
Synonyms: 3-demethylubiquinol-n 3-O-methyltransferase activity
Parent terms: is a O-methyltransferase activity; is a S-adenosylmethionine-dependent methyltransferase activity
Aspect: molecular function
Evidence codes: IEA electronic annotation; ISS sequence or structural similarity; NAS non-traceable author statement

Genes annotated directly (1):
- Coq3 (Coenzyme Q3): enables, NAS (part of ubiquinone biosynthetic process; has input 3-demethylubiquinol; has output ubiquinones) PMID:25126050; IEA; ISS
